LINC02789
Homo sapiens, Enrichr library lncHUB lncRNA Co-Expression

Set type: genes whose expression correlates most with the named gene across public RNA-seq samples
Resource: https://amp.pharm.mssm.edu/lnchub/

Genes (100):
ANKRD36 ANKRD36B ANKRD36C ANKRD61 ARHGAP5 ATM BLID BOLL BRWD1 C11orf65 CAPRIN2 CBLB CEP350 CIBAR1 CMAS DICER1 DNAH14 DSPP EBLN2 EXPH5 FANCM FGFR1OP2 GCNT7 GDAP2 GLIPR1L1
GNRHR GOLT1B GPR52 GPR82 H2AC1 HAPSTR1 HIPK3 HOOK3 KIAA0825 KIAA1328 KRABD5 LGSN MAP3K2 MBD5 MYSM1 NABP1 NOTCH2NLA NYAP2 OCLM ODF2L PLCZ1 POU5F2 POU6F2 PRAMEF12 PURB
PYROXD1 PYROXD2 QSER1 RALGAPA1 RBM12B RECQL RGS17 RO60 SH2D1B SLC30A7 SLC44A5 SPDYE1 SPDYE5 SPINT4 SPMIP2 SUMO4 TACR3 TAF1D TAS2R13 TAS2R19 TAS2R20 TAS2R30 TAS2R31 TAS2R39 TAS2R46
TAS2R50 TMEM106B TMEM161B TOR1AIP2 TUBA8 TYW5 UBN2 UHMK1 USP45 VMP1 VPS13C WDPCP WDR74 WFDC13 WSB1 ZBED6 ZBTB37 ZBTB41 ZDHHC21 ZNF207 ZNF292 ZNF407 ZNF655 ZNF678 ZNF780B
